Organism: Homo sapiens
Source: DGIdb

Targets (4):
- SCN2A (sodium voltage-gated channel alpha subunit 2): TEND
- GABRB2 (gamma-aminobutyric acid type A receptor subunit beta2): TEND, TdgClinicalTrial
- GABRB3 (gamma-aminobutyric acid type A receptor subunit beta3): TEND, TdgClinicalTrial
- SCN4A (sodium voltage-gated channel alpha subunit 4): TEND

Compound: FOSPROPOFOL
